Structure: duodenum caudal part mesoduodenum
Species: Mus musculus
Database: Alliance of Genome Resources curated wild-type expression
Identifier: EMAPA:17198
Parent terms: part of duodenum caudal part mesentery
Aspect: anatomical structure

Genes expressed here (1):
- Aldh1a2 (aldehyde dehydrogenase family 1, subfamily A2): (TS19, RNA in situ) PMID:21492869
